Organism: Schizosaccharomyces pombe
Source: GenAge model organisms

Genes (1):
- oga1 (protein stm1): manipulation: lifespan increase

Gene set: Pro-Longevity genes
